Organism: Homo sapiens
Source: Gene Ontology annotations
Aspect: molecular function
Evidence codes: IDA direct assay; IEA electronic annotation; IMP mutant phenotype

Genes annotated directly (8):
- DUT (deoxyuridine triphosphatase): enables, IEA
- FKBP1A (FKBP prolyl isomerase 1A): enables, IDA (has input ACVR1B; part of negative regulation of activin receptor signaling pathway) PMID:16720724
- LILRB4 (leukocyte immunoglobulin like receptor B4): enables, IDA PMID:9151699
- CDK5 (cyclin dependent kinase 5): enables, IMP (has input GRIN2B; occurs in hippocampal formation) PMID:24607229; IEA
- CLEC12B (C-type lectin domain family 12 member B): enables, IMP PMID:17562706
- C1QTNF5 (C1q and TNF related 5): enables, IDA (part of negative regulation of lipid catabolic process; occurs in extracellular region; occurs in pigmented layer of retina; has input ADIPOR1; directly negatively regulates adipokinetic hormone receptor activity) PMID:34887495
- PCSK9 (proprotein convertase subtilisin/kexin type 9): enables, IDA (part of negative regulation of receptor recycling; has input LDLR) PMID:22848640
- UCHL1 (ubiquitin C-terminal hydrolase L1): enables, IDA PMID:19477270

Complexes and other annotated entities (1):
- LDLR-PCSK9 complex: enables, IDA PMID:17452316

Further genes annotated to more specific terms (42):
SLURP2 LRPAP1 PTPRB IL18BP WFIKKN2 DKK3 AGTR2 LYPD6 DKKL1 MTRNR2L11 DKK1 ESR2 LYNX1 MTRNR2L13 MTRNR2L9 FST MTRNR2L8 IGSF1 MTRNR2L1 PXDN ADH7 LY6E MTRNR2L3 CCL5 MTRNR2L7
DKK4 MTRNR2L2 WFIKKN1 MTRNR2L6 LY6G6D MT-RNR2 IL36RN ASIP LYPD1 MTRNR2L5 MTRNR2L10 DKK2 MTRNR2L4 LY6S AGRP IL1RN LY6H

GO term: signaling receptor inhibitor activity
Binds to and modulates the activity of a signaling receptor.
Identifier: GO:0030547
Parent terms: is a signaling receptor regulator activity; is a molecular function inhibitor activity
Child terms with annotated genes: transmembrane receptor protein tyrosine kinase inhibitor activity (2); acetylcholine receptor inhibitor activity (8); receptor antagonist activity (33)
